Gene list: gamma-aminobutyric acid transport
Species: Homo sapiens
Database: Harmonizome dataset GO Biological Process Annotations
Description: The directed movement of gamma-aminobutyric acid (GABA, 4-aminobutyrate), an amino acid which acts as a neurotransmitter in some organisms, into, out of or within a cell, or between cells, by means of some agent such as a transporter or pore. (Gene Ontology, GO_0015812)
Link: http://amigo.geneontology.org/amigo/term/GO:0015812
Set type: biological process
Association: gene-biological process associations from curated gene annotations
Measurement: association by literature curation

Genes (9):
APBA1, CACNA1A, CACNB4, SLC32A1, SLC6A1, SLC6A11, SLC6A12, SLC6A13, TRPC4
